Organism: Mus musculus
Source: Enrichr library Allen Brain Atlas
Set type: genes expressed above or below the brain average in a brain structure
Resource: http://www.brain-map.org/

Up-regulated or higher (301):
A2m, Ablim1, Acot2, Acsbg1, Adgrg6, Aff1, Alpk2, Als2, Dao, Aph1b, Appl2, Aqp4, Arap1, Arhgap31, Arhgap5, Arhgef26, Arhgef37, Asph, Astn2, Atp2a3, Avpr1a, B3galnt2, B3gnt5, Bcar1, Boc,
Btbd1, Btg1, C19ORF45, C1ORF21, C2ORF54, C3ORF58, Cadm3, Calhm2, Card6, Casq2, Catsper1, Cbll1, Cbln1, Cbln3, Ccdc28b, CCL3L3, Cdc42ep4, Cdh15, Cdkn1b, Ceacam1, Celsr1, Cep120, Cep295nl, Cep72, Cep76,
Chd7, Cherp, Chml, Chn2, CLCA4, Cnksr3, Col18a1, Commd2, Corin, Coro2b, Coxfa4l2, Creg1, Crtam, Cxcr1, Cyth3, Dck, Dgkd, Dipk1c, Dnajc3, Dnali1, Dnm3, Dpf3, Dusp10, Dusp5, Dytn,
Ebf1, Efhb, Elovl2, En2, Eps8l3, Erc1, Exph5, Fam107a, Fam107b, Fam117a, Fam78b, Fem1c, Fgd3, Fgf7, Fnip2, Foxa2, Foxk2, Foxp4, Frem1, G6pdx, Galm, Galnt13, Gdf10, Gipc2, Git2,
Gli1, Gna13, Gng13, Gpr180, Gpr37l1, Gpr55, Gpr63, Gprc5c, Gria4, Grid2, Grin2c, Grm4, Hbegf, Hcn4, Heatr5a, Hepacam, Hes3, Hif3a, Hipk2, Hk2, Homer3, Hopx, Hsd11b1, Htr1b, Hunk,
Dap, Icmt, Il16, Impdh1, Inpp5e, Itga3, Itgb1bp1, Itpripl2, Kcnk1, Kcnn3, Kcnt1, KIAA1377, KIAA2026, Kit, Kitl, Klk4, Krt27, Lcat, Lfng, Lgi4, Lgr4, Lhpp, Lhx1, Lims2, Lin28a,
LOC100507656, Lrch1, Lrig1, Ltbp2, Ly75, Mapkbp1, Max, Mcc, Metrn, Mmp24, Mmp25, Mpeg1, Mpzl1, MRGPRX4, Mrpl9, Mtus1, Mybpc1, Mybpc3, Myorg, Nat8b-ps, Neurod1, Nexn, Nkain4, Nobox, Npas3,
Ntn1, Nwd1, Odf2, Ogg1, Opn3, Or1l8, Pappa2, Paqr6, Pax6, Pax7, Pcbp4, Pcdhga2, Pcdhgc3, Pcp2, Pcsk6, Pdcl, Pde5a, Pdp2, Pepd, Pex13, Phc2, Pi16, Pigg, Pitpnm1, Pkd2l2,
Pkp3, Pla2g2e, Plekhg2, Plxdc1, Pogk, Polr3k, Ppargc1b, Ppfia1, Prag1, Prdm16, Prex2, Prkg1, Prss57, Psd2, Ptch1, Ptpn13, Ptprc, Ptprm, Ptprr, Ptprz1, Rab34, Rab43, Rcor2, Rdh11, Reln,
Rfx4, Rgl3, Rhod, Rnf19b, Rnh1, Ro60, Rprd1b, Rps6ka1, Rtel1, Sec31b, Selenom, Selenon, Slain2, Slc1a6, Slc20a2, Slc22a4, Slc25a18, Slc35c1, Slc35d1, Slc35e4, Slc41a3, Slc4a4, Slc66a2, Slc7a7, Slc9a3,
Slc9a5, Smad5, Smarcd2, Snrk, Snrnp200, Specc1, Spry3, Srd5a3, St3gal2, Stap2, Stk17b, Stk36, Strn3, Syne1, Syne2, Sytl3, Tacr2, Taf9b, Tatdn3, Tbx3, Tex261, Tfcp2l1, Them4, Timp4, Tjp2,
Tmem179b, Tmem204, Tmem41a, Tmem47, Tnc, Tph2, Tril, Trpc3, Tspan15, Tst, Ttll5, Tut4, Uap1l1, Ubn2, Vim, Wfdc5, Wiz, Wnt3, Zbtb46, Zdhhc14, Zfp687, Zic1, Zic2, Zkscan14, ZNF780B,
ZNF799

Down-regulated or lower (300):
Abhd14b, Actl6b, Actr2, Adck5, Add2, Ak5, Akap1, Akap11, Amfr, Amotl1, Angel2, Ankrd10, Ankrd11, Ankrd46, Ap1s1, Ap2m1, Ap2s1, Aplp1, Arf5, Arfip2, Arhgdia, Arhgef1, Arid3b, Arl5a, Arpc1a,
Arr3, Aspdh, Asphd2, Atl1, Atp11b, Atp8b2, Atxn7l3b, Aurka, B4galt3, Bag2, Bcl2l2, Bhlhb9, Bin1, Bnip3, Brd8, Btrc, C10ORF35, C15ORF57, C21ORF59, C5ORF42, Cacna1h, Cacnb1, Camkk1, Carm1, Ccdc81,
Cd1d1, Cdk9, Chga, Chrm3, Clta, Cmas, Cnot10, Cog2, Comt, Coro1c, Cox7a2, Cox7a2l, Crtac1, Csnk1e, Cstf2, Dbnl, Ddhd1, Ddi2, Ddx39a, Dap3, Dnajb12, Dnajc13, Dnajc21, Dnajc8, Dpf1,
Drc3, Dus1l, Dusp26, Dync1li1, Dynll1, Eif3c, Eif3i, Eipr1, Enah, Enox1, Epm2aip1, Erbb4, Erh, Erlin1, Evc, Evi2b, Evl, Exosc2, Exosc7, Ezh1, F8, Fam110a, Fam171b, Fam98c, Fbrs,
Fbxo45, Fbxw2, Frat1, Fto, Ftsj3, Fuca2, G3bp2, Gabarapl1, Gabra3, Gabrb1, Gabrb3, Galns, Gclc, Get3, Gga2, Gnb2, Gng7, Gnl1, Gnpat, Gpc1, Grin2b, Gtf2a1, Gtf3c5, Hdac3, Heatr1,
Hectd2, Hirip3, Hnrnpd, Homer2, Hook2, Hs6st3, Hsd17b10, Hsd17b13, Hsp90ab1, Htr2a, Idh3a, Imp3, Il18bp, Kars1, Kcnt2, Kcnv2, Kdm4b, KIAA0895, Kif1a, Klhl21, Klhl5, Lancl2, Lime1, Lingo1, Lmbrd1,
Lmo7, Lrp3, Lrrc45, Lta4h, Mapk9, Marcksl1, Mc4r, Memo1, Mllt11, Mmachc, Mns1, Pfn2, Mrps5, Msl1, Mtmr6, Mybbp1a, Mycbp2, Myh11, Myh4, Myl6, N4bp2l1, N4bp2l2, Naca, Nat8l, Ndufb9,
Nme3, Nol12, Nol3, Nop56, Nsfl1c, Nsun2, Ntpcr, Pafah1b2, Pak3, Pcgf6, Pcyox1, Pdlim7, Pfdn2, Pfkl, Phka2, Pld3, Plk4, Pllp, Polr3c, Ppfia3, Ppia, Ppp1r12a, Ppp1r9a, Ppp2r1a, Prelid1,
Prickle2, Prkar1b, Psma7, Psmb5, Psmd3, Rab27b, Rabepk, Ralbp1, Rbck1, Rbm19, Rbm6, Rbsn, Rexo2, Rgs4, Rhob, Rimbp2, Ripply3, Rpl23, Rpl27a, Rpl5, Rpl6, Rpl8, Rps15, Rps19, Rps23,
Rps28, Rps6ka4, Rps7, Rrp7a, Rsrc1, Sart3, Scarb2, Scoc, Sec61a2, Sgsm1, Shoc2, Skp1, Slc1a1, Slc22a17, Slc25a11, Slc25a12, Slc9a1, Sltm, Smpd3, Smpd4, Smurf1, Snapc1, Sntg1, Add1, Ssbp4,
Ssh3, Stmn1, Stmn4, Stxbp6, Sumo1, Swi5, Syn1, Tbc1d14, Tbcb, Tcea2, Tceal6, Tctn3, Terf1, Tfcp2, Tfpt, Thap4, Thoc3, Tipin, Tmem179, Tor1aip1, Tor1aip2, Trappc6b, Trex1, Trim2, Tro,
Trpc4ap, Tsc22d1, Tsen34, Tuba1b, Tubb2a, Tubg2, Txndc5, Ube2o, Ube2v1, Uchl1, Ugp2, Uqcrc1, Vgf, Vps28, Vps37c, Vsnl1, Wdr1, Wdr47, Wdr74, Xpo7, Ylpm1, Ywhab, Zfp365, Zfp366, Zfp410

Gene set: isthmus
